Organism: Homo sapiens
Source: miEAA, miRTarBase mature

microRNAs (1):
- hsa-miR-26b-5p

microRNA set: TULP2
